Gene list: MRPL50
Species: Homo sapiens
Database: Enrichr library huMAP
Set type: proteins that physically interact with the named protein or belong to its complex
Resource: http://proteincomplexes.org/

Genes (22):
MRPL12, MRPL13, MRPL19, MRPL21, MRPL28, MRPL3, MRPL32, MRPL34, MRPL38, MRPL4, MRPL43, MRPL47, MRPL48, MRPL52, MRPL53, MRPL54, MRPL58, MRPL9, MTERF3, SLC25A10, TBC1D8, TRUB2
